Organism: Homo sapiens
Source: Human Reference Atlas ASCT+B tables
Organ: ureter

Gene markers (3):
AKR1C1, KRT13, TP63

Cell type: intermediate cell of ureter urothelium, ureter
Located in: urothelium of ureter
